# HP_ABNORMAL_CIRCULATING_ZINC_CONCENTRATION

Organism: Homo sapiens
Source: MSigDB 2026.2.Hs, Human Phenotype Ontology

Abnormal circulating zinc concentration. Any deviation from the normal concentration of zinc in the blood circulation. []

Members (9):
COL7A1, IARS1, MBTPS1, MMP1, PSTPIP1, SLC30A2, SLC39A4, SLC39A8, SLC7A7

Exact source: HP:0008277
